Organism: Homo sapiens
Source: Enrichr library Elsevier Pathway Collection
Set type: genes taking part in a curated pathway
Resource: http://www.transgene.ru/disease-pathways/

Genes (9):
ABCC8, INS, KCNJ11, MT-CO3, MT-CYB, MT-ND1, MT-ND5, MT-ND6, MT-TL1

Gene set: MELAS Syndrome
